Set: MP_ESOPHAGEAL_EPITHELIUM_HYPERPLASIA
Species: Mus musculus
Database: MSigDB 2026.2.Mm, Mammalian Phenotype Ontology
Description: increase in the number of normal cells in normal arrangement in the esophageal epithelium, typically resulting in increased size
Exact source: MP:0000466

Members (5):
- Atp2a2 (ATPase, Ca++ transporting, cardiac muscle, slow twitch 2)
- Krt15 (keratin 15)
- Krt4 (keratin 4)
- Rab25 (RAB25, member RAS oncogene family)
- Slc9a3 (solute carrier family 9 (sodium/hydrogen exchanger), member 3)
